# IL10RA

Organism: Homo sapiens
Source: Harmonizome dataset Pathway Commons Protein-Protein Interactions
Set type: interacting protein
Association: protein-protein associations from low-throughput or high-throughput protein-protein interaction data
Measurement: association by data aggregation

interleukin 10 receptor, alpha. The protein encoded by this gene is a receptor for interleukin 10. This protein is structurally related to interferon receptors. It has been shown to mediate the immunosuppressive signal of interleukin 10, and thus inhibits the synthesis of proinflammatory cytokines. This receptor is reported to promote survival of progenitor myeloid cells through the insulin receptor substrate-2/PI 3-kinase/AKT pathway. Activation of this receptor leads to tyrosine phosphorylation of JAK1 and TYK2 kinases. Two transcript variants, one protein-coding and the other not protein-coding, have been found for this gene. [provided by RefSeq, Jan 2009] (NCBI Entrez Gene Database, 3587)

Genes (14):
- BTRC (beta-transducin repeat containing E3 ubiquitin protein ligase)
- IL10 (interleukin 10)
- IL10RB (interleukin 10 receptor subunit beta)
- IRS1 (insulin receptor substrate 1)
- IRS2 (insulin receptor substrate 2)
- JAK1 (Janus kinase 1)
- JAK3 (Janus kinase 3)
- PIK3CA (phosphatidylinositol-4,5-bisphosphate 3-kinase catalytic subunit alpha)
- PIK3CB (phosphatidylinositol-4,5-bisphosphate 3-kinase catalytic subunit beta)
- SHC1 (SHC adaptor protein 1)
- SLA2 (Src like adaptor 2)
- SOS1 (SOS Ras/Rac guanine nucleotide exchange factor 1)
- SOS2 (SOS Ras/Rho guanine nucleotide exchange factor 2)
- UBC (ubiquitin C)

Link: http://www.ncbi.nlm.nih.gov/gene/3587
